Organism: Homo sapiens
Source: Enrichr library COMPARTMENTS Curated 2025
Set type: proteins located in a subcellular compartment
Resource: https://compartments.jensenlab.org/Search

Genes (285):
H3-3B, RAD51D, SMC5, XRCC5, RASSF2, PPP1R12A, MRE11, NSMCE2, HMBOX1, CTC1, MAD1L1, CENPL, SLX4, SKA1, APEX1, BAZ1B, FBXW11, CENPA, PINX1, NEK2, BUB1, H2BW1, GPATCH11, MACROH2A1, PPP2R1A,
ATRX, MCM6, STN1, ZNF276, NUF2, CENPK, TINF2, DYNC1I1, MCM4, CENPE, NDC80, PLK1, CENPO, WRN, CDCA5, SKA2, GAR1, DYNC1LI1, MSH2, PSEN1, SP100, MCM7, PML, HJURP, SMARCC2,
SGO1, MEIKIN, CENPC, NSMCE4A, DYNLL1, CLIP1, NSMCE1, CENPS-CORT, MIS18A, RECQL4, CENPF, BIRC5, TNKS2, CDC20, CHD4, NCAPD3, UHRF2, BUB1B, SUGT1, POLE3, H2AC1, POT1, PLK2, SMARCC1, NOAZFP,
CHRAC1, DAXX, CHMP7, BRCA2, H3-4, KIF22, ORC4, LIG4, CHMP4B, ZNF207, NABP2, CTCF, CDT1, MTCL1, EZH1, CCNB1, CENPH, SS18L1, KNSTRN, CENPX, SIRT6, H2AC4, CENPW, KMT5C, UPF1,
HSF1, KAT5, CHMP1A, POTEF, OIP5, ACTL6B, DCTN2, CENPU, BAZ1A, CKAP5, DCTN1, DHX36, RAD51, SSB, PDS5A, PRKDC, HELLS, INCENP, PRP4K, HDAC2, RNF103-CHMP3, CBX5, HNRNPA2B1, ERCC1, PIF1,
PTGES3, LRWD1, ACD, FBXO28, CENPI, H2BC1, DSCC1, CENPQ, CDC73, TNKS, TERT, SMC6, SGO2, SNAI1, TERB1, EID3, XPO1, RBBP7, GATAD2B, KNL1, NDE1, CENPV, POLR1B, PHF2, PMF1-BGLAP,
MCM3, PPP2R5C, KASH5, DNA2, CENPB, MIS18BP1, SMARCA4, NSMCE3, BRD7, KANSL1, SYCP2, NAT10, PMEPA1, ZSCAN4, SKA3, CHAMP1, CENPN, AURKA, LRIF1, HAT1, CHMP4C, AURKC, CHMP1B, ZW10, SMARCE1,
LUZP1, SLC25A15, SPDL1, SLF1, EZH2, PDS5B, SYCP3, STAG2, TTK, HNRNPU, DSN1, ZWINT, TERF1, AURKB, XRCC3, CENPP, CHMP6, DAPK3, DDB1, FEN1, SLC25A2, ARID2, ACTL6A, SMARCB1, TERF2,
H2BC3, KNTC1, ZNF618, PBRM1, ORC3, MTBP, NCAPD2, SYCP2L, PSEN2, PURA, SPOUT1, CENPT, SMC3, ZWILCH, ORC5, SMARCD1, POLR1A, SMARCA5, SPC25, CDK1, TEX14, SPAG5, RPA4, PHF10, CBX3,
ZBTB48, CDCA8, CHMP2B, BOD1, CLASP1, PAFAH1B1, WAPL, MAD2L1, ITGB3BP, H2BC11, SLF2, RAD50, KIF2C, H4C15, RBBP4, MTA2, TPR, TEP1, PLK3, TRAPPC12, RCC2, CHMP2A, FLYWCH1, DCLRE1B, RNF8,
KDM1A, RTEL1, SMC1A, PARP1, PCNA, CBX1, NDEL1, CENPM, NABP1, BUB3, CHMP5, RAD21, SUMO2, ZNF827, MCM5, SPC24, TERB2, TEN1, MEN1, XRCC6, MEAF6, SMARCD2, MIS12, IKZF1, MACROH2A2,
ERCC4, ARTN, SUV39H1, TFIP11, ANAPC16, NHP2, ZBTB10, TERF2IP, MAJIN, PROC

Gene list: CHROMOSOMAL REGION
